OMA1 (Homo sapiens): relations recorded in MSigDB transcription factor motif sets

OMA1 has its expression controlled by CEBPA; ELF2; ETS1; ETS2; ETV4; GABPA; GABPB2; KAT2B; MEIS1; NRF1; REPIN1; RFX1; SP1; TAL1; TCF3; TFAP4; ZBTB18.